Organism: Homo sapiens
Source: ChEA3, GTEx co-expression library
Content: the 300 genes whose expression follows the factor's most closely across GTEx samples

Co-expressed genes (300):
PABPC1L2B, B4GAT1, FBLL1, TMEM59L, NAP1L5, PABPC1L2A, MAGEE1, SYNGR3, INPP5F, RALYL, NAP1L3, ATCAY, SEZ6L, BEX1, CELF4, SV2A, GABRA3, PNMA2, SYP, CELF5, MAP2, PNMA8A, TSPYL4, GABRG2, PNMA8B,
TAGLN3, INA, TMEM130, NECAP1, FAIM2, STMN3, MLLT11, CTXN2, RAB3C, GDAP1L1, BEX5, SLC22A17, UCHL1, CCDC184, TERF2IP, MAP7D2, PREPL, PRKAR1B, REEP2, CDK5R1, SULT4A1, SMIM10L2B, NAP1L2, SVOP, GAP43,
PODXL2, BEX2, APBA1, SYT3, PRKACB, GDAP1, NYAP1, NAPB, ATP1A3, PIANP, CALY, RTN1, ASIC2, CHRNB2, ACOT7, KCNIP4, GAD1, GNG3, GPRASP3, SCAMP5, GRM7, FRRS1L, PNMA6F, FSD1, GPRIN1,
MORN4, BEX4, GPRASP2, NSF, FNDC9, MOAP1, ZDHHC22, MANEAL, CEP15, SORCS3, STMN2, LRRTM2, TCEAL6, RAB3A, MAPT, KBTBD6, LRRC4B, BRINP1, NALF1, SOX1, GLRA2, KIF3C, PITHD1, SCN3A, RAB6B,
VAT1L, TUBB2A, GDI1, TUBB3, GLRB, KIF3A, NOL4, RGS7, MYT1L, SEPTIN3, ASTN1, ADGRA1, PNMA3, FAM169A, NRSN1, LHFPL4, SYT13, RNFT2, DPF1, FAM120A2P, GRIN1, CSMD2, CDK5, RTN3, EPB41L1,
SYN1, SLC4A10, MAPRE3, MAGEE2, GDPD1, GABRB3, GRIA2, KIF1A, SNAP91, DNAJC6, SMIM18, PACSIN1, CAMTA1, EFNB3, ACTL6B, ATP6V0A1, SLC7A14, SYNJ1, EID2B, CDIP1, ELAVL4, DACH2, LY6H, CLIP3, HPCAL4,
CEND1, TCEAL7, VAMP2, CAMK2N2, RAB39B, DLG4, BRSK1, ATP6V1A, FAM171A2, ADD2, FAM241B, HMGCLL1, CRMP1, KRT222, TCEAL5, TTBK1, OLFM3, SNAP25-AS1, MAP1A, PLPPR5, CASKIN1, MAPK8IP2, RIPPLY2, AASDHPPT, WDR7,
MAPK9, ATP13A2, TMEM196, SLC9A6, KIAA0319, AAK1, LMTK3, CSRNP3, ZCCHC12, ECE2, CACNG7, ATP6V0E2, CALM1, CSMD3, RTP5, TCEAL2, CDK5R2, ATP2B3, CGREF1, NRSN2, KCNQ2, ATP9A, C2orf80, ARL6IP1, APBA2,
ADGRB3, FBXO41, DNAJC5, CPNE6, ANKRD34C-AS1, LRRTM3, ERC2, DLX1, JPH3, RUNDC3B, KLC1, CLVS1, MYO5A, VSTM2A, RUNDC3A, PRRT1, SNPH, ARHGDIG, BEND6, SCN2B, NOS1AP, JPH4, FAM234B, SMIM17, AMPH,
SGSM1, SLC6A17, YWHAG, NKIRAS1, SYN2, CPT1C, DYNC1I1, ARHGEF9, CALM3, UNC5D, CNTNAP5, VSTM5, RNF187, LINC01963, PTPRN2, TSPYL1, CACNA1B, RFK, MAP2K4, HTR5A, PGBD5, APC2, SPOCK2, KCNIP1, TM2D3,
GPR45, ANK2, SNCB, SMIM13, SLC12A5, LSAMP, PNMA6A, PNMA5, PHYHIPL, C1orf216, SEC61A2, PDZD4, GABBR2, AP3B2, SMIM10L2A, DCX, PIN1, TMEM179, SNTG1, NRG3, YWHAH, STOML1, SNU13, IDS, LYSMD2,
SCOC, CLEC2L, NSG2, NPM2, LINC01574, CADPS, DNM1, ABHD8, DNM3, KCNC4, OPCML, MAPK10, DYNLL2, SCG3, LINC01930, GPR162, KIAA1549L, SLC6A15, TSPAN7, DLG2, FDX2, LASP1NB, PWAR6, CSMD1, GNAO1

Transcription factor: PRDM12 (PR/SET domain 12)
